Gene list: LB373-MEL-D
Species: Homo sapiens
Database: Harmonizome dataset COSMIC Cell Line Gene Mutation Profiles
Set type: cell line
Association: gene-cell line associations by mutation of gene in cell line
Measurement: gene mutation by data aggregation

Genes (168):
XPNPEP2, SMC1B, MAPKBP1, HECTD1, A1CF, IL1RAPL2, TRPM3, AGO1, HDAC4, MYO9A, WDR59, KIF20A, CHD6, NUP160, POC1A, SPEF1, SAXO2, SPP2, ADNP, PHYKPL, ADGRB3, NRAS, NUDT11, POFUT4, PTPRC,
H2BC15, ERN1, KCNQ2, ZNF808, SVEP1, PKD1L1, DCAF12L1, SIGLEC12, ITSN2, LRRIQ1, NECTIN3, PDGFRA, OSBPL6, EPHA8, PCID2, ZC3H12B, TFAP4, NPNT, ST20, KIR2DS4, COL4A4, RET, PREX2, DOCK2, SLCO1B1,
SRP54, PTPRZ1, C1QTNF9B, AHR, NLRP14, EVI5L, PHF10, PANK4, PCNX3, OR2T10, SLC8A3, PTPRK, CHD5, CHORDC1, MYO18B, CNTNAP5, ARSH, ABCB7, OSBP, LCE1E, RHBDF2, ARMC3, CCDC30, DRD5, ZIK1,
ADAMTS18, MCOLN2, CCDC71, PPP6C, ZSWIM1, MGA, MYH8, TLNRD1, HYDIN, CCDC69, MYH2, ESR2, PPM1B, SNTB1, TYMP, PCP4, FCRLB, LRP2, DLL4, RTCA, GK5, PCDHA5, U2AF1L4, SELL, CDKN2A,
OLAH, TRIM33, TNRC6A, DDX60L, LINGO1, RBMS3, LIMCH1, CCDC18, KISS1, OR8J3, P2RY6, PCDHB6, ABCG4, GJD4, TPP2, RNF126, ECE2, DDX3X, ADORA2A, SERPINI2, FOXRED1, GPR152, DNMBP, PRKDC, ALPK2,
TRPC4, PGLYRP3, ACSL1, OR2A14, SCP2, KCNH4, OBSCN, MUC20, DDX42, TBC1D10C, NPY2R, DAGLB, USH1C, HSPA8, RASGRF2, ENPP6, NAA11, SEC16B, DISP3, VAV2, KPNA7, CEP192, TRDN, PSG3, STAG2,
TTN, PTPN4, OR13F1, SCN11A, OR2AJ1, SIGLEC10, OAS2, DLGAP2, OCM2, COG3, ARHGAP44, CFH, NCKAP1L, OR5B2, TCEA3, PCLO, H2BC10, ZNF565
